Transcription factor: SP2 (Sp2 transcription factor) (part 2 of 4)
Species: Homo sapiens
Database: TFLink, small- and large-scale evidence

Targets, continued:
EHMT2, EI24, EID1, EID2B, EIF1, EIF1AD, EIF1AX, EIF1B, EIF2A, EIF2AK1, EIF2AK2, EIF2AK3, EIF2AK4, EIF2B1, EIF2B2, EIF2B3, EIF2B4, EIF2B5, EIF2D, EIF2S1, EIF2S2, EIF2S3, EIF3A, EIF3B, EIF3D,
EIF3E, EIF3F, EIF3G, EIF3H, EIF3I, EIF3J, EIF3K, EIF3L, EIF3M, EIF4A1, EIF4A2, EIF4A3, EIF4B, EIF4E, EIF4E1B, EIF4E2, EIF4EBP1, EIF4EBP2, EIF4ENIF1, EIF4G1, EIF4G2, EIF4H, EIF5, EIF5A, EIF5A2,
EIF5B, EIF6, EIPR1, ELAC1, ELAC2, ELANE, ELAPOR1, ELAPOR2, ELAVL1, ELAVL2, ELAVL3, ELF1, ELF2, ELF4, ELK1, ELK3, ELK4, ELL, ELL2, ELL3, ELMO2, ELMO3, ELMOD1, ELMOD2, ELMOD3,
ELOA, ELOB, ELOC, ELOF1, ELOVL1, ELOVL2, ELOVL3, ELOVL4, ELOVL5, ELOVL6, ELOVL7, ELP1, ELP2, ELP3, ELP4, ELP5, ELP6, ELSPBP1, EMB, EMC1, EMC10, EMC2, EMC3, EMC4, EMC6,
EMC7, EMC8, EMC9, EMD, EME1, EME2, EMG1, EMID1, EMILIN2, EMILIN3, EML1, EML2, EML3, EML4, EML5, EML6, EMP1, EMP2, EMP3, EMSY, EMX1, EMX2, EN1, EN2, ENAH,
ENC1, ENDOD1, ENDOG, ENDOV, ENGASE, ENHO, ENKD1, ENKUR, ENO1, ENO3, ENO4, ENOPH1, ENOSF1, ENOX1, ENOX2, ENPP1, ENPP2, ENPP3, ENPP4, ENPP5, ENSA, ENTPD1, ENTPD2, ENTPD4, ENTPD5,
ENTPD6, ENTPD7, ENTPD8, ENTR1, ENTREP2, ENTREP3, ENY2, EOGT, EOLA1, EOLA2, EOMES, EP300, EP400, EP400P1, EPAS1, EPB41, EPB41L1, EPB41L2, EPB41L3, EPB41L4A, EPB41L4B, EPB41L5, EPC1, EPC2, EPCAM,
EPDR1, EPG5, EPHA10, EPHA2, EPHA4, EPHA6, EPHA7, EPHB1, EPHB3, EPHB4, EPHB6, EPHX1, EPHX2, EPM2A, EPM2AIP1, EPN1, EPN2, EPN3, EPOR, EPPK1, EPRS1, EPS15, EPS15L1, EPS8, EPS8L1,
EPS8L2, ERAL1, ERAP1, ERBB2, ERBB3, ERBB4, ERBIN, ERC1, ERC2, ERCC1, ERCC2, ERCC3, ERCC5, ERCC6, ERCC6L, ERCC6L2, ERCC8, ERF, ERG, ERG28, ERGIC1, ERGIC2, ERGIC3, ERH, ERI1,
ERI2, ERI3, ERICH1, ERICH5, ERICH6, ERLEC1, ERLIN2, ERMAP, ERMARD, ERMP1, ERN1, ERO1A, ERO1B, ERP29, ERP44, ERRFI1, ERV3-1, ERVK3-1, ERVMER34-1, ESAM, ESCO1, ESCO2, ESD, ESF1, ESM1,
ESPL1, ESPN, ESPNL, ESR2, ESRP2, ESRRA, ESRRB, ESS2, ESYT1, ESYT2, ETAA1, ETF1, ETFA, ETFB, ETFBKMT, ETFDH, ETFRF1, ETHE1, ETNK1, ETNK2, ETS1, ETS2, ETV1, ETV2, ETV3,
ETV4, ETV5, ETV6, EVA1A, EVA1B, EVA1C, EVC, EVC2, EVI5, EVI5L, EVL, EVPL, EWSR1, EXD1, EXD2, EXD3, EXO1, EXO5, EXOC1, EXOC1L, EXOC2, EXOC3, EXOC3L1, EXOC3L4, EXOC4,
EXOC5, EXOC6B, EXOC7, EXOC8, EXOG, EXOSC1, EXOSC10, EXOSC2, EXOSC3, EXOSC4, EXOSC5, EXOSC6, EXOSC7, EXOSC8, EXOSC9, EXPH5, EXT1, EXT2, EXTL2, EXTL3, EYA2, EYA3, EYA4, EZH1, EZH2,
EZR, F10, F11R, F12, F2, F2RL1, F3, F8, FA2H, FAABTP, FAAH, FAAP100, FAAP20, FAAP24, FABP3, FABP5, FADD, FADS1, FADS2, FADS3, FAF1, FAF2, FAH, FAHD1, FAHD2A,
FAHD2B, FAIM2, FAM107B, FAM110A, FAM110B, FAM110C, FAM110D, FAM111A, FAM111B, FAM114A1, FAM114A2, FAM117A, FAM117B, FAM120A, FAM120AOS, FAM120B, FAM120C, FAM124A, FAM131A, FAM131B, FAM131C, FAM133A, FAM133B, FAM135A, FAM13A,
FAM13B, FAM13C, FAM149A, FAM149B1, FAM151B, FAM156A, FAM161A, FAM161B, FAM162A, FAM167A, FAM168A, FAM168B, FAM171A2, FAM171B, FAM174A, FAM174B, FAM174C, FAM177A1, FAM181B, FAM182B, FAM184A, FAM185A, FAM186A, FAM187A, FAM193A,
FAM193B, FAM199X, FAM204A, FAM20B, FAM20C, FAM216A, FAM217B, FAM218A, FAM219A, FAM219B, FAM220A, FAM221A, FAM221B, FAM222A, FAM222B, FAM227A, FAM227B, FAM228B, FAM234A, FAM241A, FAM241B, FAM24B, FAM32A, FAM3A, FAM3C,
FAM43A, FAM43B, FAM47E, FAM50A, FAM50B, FAM53A, FAM53C, FAM76A, FAM76B, FAM78A, FAM78B, FAM81A, FAM86B1, FAM86B2, FAM86C1P, FAM89A, FAM89B, FAM8A1, FAM91A1, FAM9B, FAN1, FANCA, FANCB, FANCC, FANCD2,
FANCE, FANCG, FANCI, FANCL, FANCM, FANK1, FAR1, FAR2, FARP1, FARP2, FARS2, FARSA, FARSB, FAS, FASN, FASTK, FASTKD1, FASTKD2, FASTKD3, FASTKD4, FASTKD5, FAT1, FAT4, FAU, FAXC,
FAXDC2, FBF1, FBH1, FBL, FBLIM1, FBLL1, FBLN1, FBLN5, FBN1, FBN2, FBN3, FBRS, FBRSL1, FBXL12, FBXL13, FBXL14, FBXL15, FBXL16, FBXL17, FBXL18, FBXL19, FBXL2, FBXL20, FBXL3, FBXL4,
FBXL5, FBXL6, FBXL7, FBXL8, FBXL9P, FBXO10, FBXO11, FBXO15, FBXO16, FBXO17, FBXO2, FBXO21, FBXO22, FBXO24, FBXO25, FBXO27, FBXO28, FBXO3, FBXO30, FBXO31, FBXO32, FBXO33, FBXO34, FBXO36, FBXO38,
FBXO4, FBXO41, FBXO42, FBXO45, FBXO46, FBXO47, FBXO48, FBXO5, FBXO6, FBXO7, FBXO8, FBXO9, FBXW11, FBXW2, FBXW4, FBXW5, FBXW7, FBXW8, FBXW9, FCAR, FCF1, FCGRT, FCHO1, FCHO2, FCHSD1,
FCHSD2, FCN1, FDFT1, FDPS, FDX1, FDX2, FDXACB1, FDXR, FECH, FEM1A, FEM1B, FEM1C, FEN1, FER, FERMT2, FERMT3, FERRY3, FES, FEZ1, FEZF1, FGD1, FGD2, FGD3, FGD4, FGD6,
FGF11, FGF12, FGF13, FGF17, FGF18, FGF19, FGF2, FGF22, FGF23, FGF5, FGF8, FGF9, FGFBP3, FGFR1, FGFR1OP2, FGFR2, FGFR3, FGFR4, FGFRL1, FGGY, FH, FHAD1, FHDC1, FHIP1A, FHIP1B,
FHIP2B, FHIT, FHL1, FHL2, FHL3, FHOD1, FHOD3, FIBCD1, FIBP, FICD, FIG4, FIGN, FIGNL1, FIMP1, FIP1L1, FIRRM, FIS1, FITM2, FIZ1, FJX1, FKBP10, FKBP11, FKBP14, FKBP15, FKBP1A,
FKBP1B, FKBP2, FKBP3, FKBP4, FKBP5, FKBP7, FKBP8, FKBP9, FKBPL, FKRP, FLACC1, FLAD1, FLCN, FLI1, FLII, FLNA, FLOT1, FLOT2, FLRT3, FLT1, FLT3, FLT3LG, FLT4, FLVCR1, FLVCR2,
FLYWCH1, FLYWCH2, FMC1, FMN1, FMN2, FMNL1, FMNL2, FMNL3, FMO4, FMO5, FMR1, FN1, FN3KRP, FNBP1, FNBP1L, FNBP4, FNDC11, FNDC3A, FNDC3B, FNDC4, FNDC5, FNDC8, FNIP1, FNIP2, FNTA,
FNTB, FOCAD, FOLR3, FOS, FOSB, FOSL1, FOSL2, FOXA1, FOXA2, FOXA3, FOXB1, FOXC1, FOXC2, FOXD1, FOXD3, FOXF1, FOXF2, FOXG1, FOXH1, FOXI3, FOXJ1, FOXJ2, FOXJ3, FOXK1, FOXK2,
FOXL1, FOXM1, FOXN2, FOXN3, FOXN4, FOXO1, FOXO3, FOXO4, FOXO6, FOXP1, FOXP2, FOXP4, FOXQ1, FOXRED1, FOXRED2, FOXS1, FPGS, FPGT, FRA10AC1, FRAS1, FRAT1, FRAT2, FREM2, FRG1, FRMD3,
FRMD4A, FRMD4B, FRMD5, FRMD6, FRMD8, FRMPD1, FRS2, FRS3, FRY, FRYL, FSAF1, FSBP, FSCN1, FSD1, FSD1L, FSIP1, FST, FSTL1, FSTL3, FSTL4, FTCD, FTH1, FTL, FTSJ1, FTSJ3,
FUBP1, FUBP3, FUCA1, FUCA2, FUNDC1, FUNDC2, FUOM, FURIN, FUS, FUT4, FUT7, FUT8, FUZ, FXR1, FXR2, FXYD3, FXYD5, FXYD6, FXYD7, FYB1, FYCO1, FYN, FYRD1, FYTTD1, FZD1,
FZD2, FZD4, FZD5, FZD7, FZD8, FZD9, FZR1, G0S2, G2E3, G3BP1, G3BP2, G6PC3, G6PD, GAA, GAB1, GAB3, GABARAP, GABARAPL1, GABARAPL2, GABBR1, GABBR2, GABPA, GABPB1, GABPB2, GABRB3,
GABRD, GABRE, GABRG3, GABRQ, GAD1, GAD2, GADD45A, GADD45B, GADD45G, GADD45GIP1, GAK, GAL3ST4, GALC, GALE, GALK1, GALK2, GALM, GALNS, GALNT1, GALNT10, GALNT11, GALNT12, GALNT13, GALNT14, GALNT16,
GALNT18, GALNT2, GALNT3, GALNT4, GALNT6, GALNT7, GALNT8, GALNT9, GALNTL5, GALR1, GALT, GAMT, GAN, GANAB, GANC, GAPDH, GAPVD1, GAR1, GAREM1, GAREM2, GARIN5A, GARNL3, GARRE1, GARS1, GART,
GAS1, GAS2, GAS2L1, GAS2L3, GAS6, GAS7, GASK1A, GATA2, GATA3, GATA4, GATA6, GATAD1, GATAD2A, GATAD2B, GATB, GATC, GATD1, GATD3, GATD3B, GATM, GBA1, GBA2, GBF1, GBGT1, GBX1,
GBX2, GCA, GCAT, GCC1, GCC2, GCDH, GCFC2, GCGR, GCH1, GCHFR, GCLC, GCLM, GCN1, GCNT1, GCNT2, GCNT3, GCSH, GDAP1, GDAP2, GDE1, GDF1, GDF11, GDF15, GDF5, GDF6,
GDF9, GDI1, GDI2, GDPD5, GDPGP1, GEM, GEMIN2, GEMIN4, GEMIN5, GEMIN6, GEMIN7, GEMIN8, GEN1, GET1, GET3, GET4, GFER, GFI1, GFI1B, GFM1, GFM2, GFOD1, GFOD2, GFPT1, GFPT2,
GFRA1, GFRA2, GFUS, GFY, GGA1, GGA2, GGA3, GGACT, GGCT, GGCX, GGH, GGN, GGNBP2, GGPS1, GGT1, GGT7, GHDC, GHITM, GHR, GID4, GID8, GIGYF1, GIGYF2, GIN1, GINM1,
GINS1, GINS2, GINS3, GINS4, GIPC1, GIPC2, GIPR, GIT1, GIT2, GJA1, GJA3, GJB2, GJC1, GJC2, GK, GK5, GKAP1, GLA, GLB1, GLB1L, GLB1L2, GLB1L3, GLCCI1, GLCE, GLDC,
GLE1, GLG1, GLI1, GLI2, GLI3, GLI4, GLIPR1L1, GLIPR1L2, GLIPR2, GLIS1, GLIS2, GLIS3, GLMN, GLMP, GLO1, GLOD4, GLRA3, GLRX, GLRX2, GLRX3, GLRX5, GLS, GLS2, GLT8D1, GLT8D2,
GLTP, GLUD1, GLUL, GLYATL1, GLYATL2, GLYCTK, GLYR1, GM2A, GMCL1, GMDS, GMEB1, GMEB2, GMFB, GMFG, GMNC, GMNN, GMPPA, GMPPB, GMPR, GMPR2, GMPS, GNA11, GNA12, GNA13, GNA15,
GNAI1, GNAI2, GNAI3, GNAL, GNAO1, GNAQ, GNAS, GNAT2, GNAZ, GNB1, GNB1L, GNB2, GNB3, GNB5, GNE, GNG10, GNG12, GNG13, GNG2, GNG3, GNG4, GNG5, GNG7, GNG8, GNL1,
GNL2, GNL3, GNL3L, GNMT, GNPAT, GNPDA1, GNPNAT1, GNPTAB, GNPTG, GNRH2, GNS, GOLGA1, GOLGA2, GOLGA3, GOLGA5, GOLGA6D, GOLGA6L2, GOLGA7, GOLGA7B, GOLGA8B, GOLGB1, GOLIM4, GOLM1, GOLM2, GOLPH3,
GOLPH3L, GOLT1B, GON4L, GON7, GOPC, GORAB, GORASP1, GORASP2, GOSR1, GOSR2, GOT1, GOT2, GPAA1, GPALPP1, GPAM, GPANK1, GPAT3, GPAT4, GPATCH1, GPATCH11, GPATCH2, GPATCH2L, GPATCH3, GPATCH4, GPATCH8,
GPBAR1, GPBP1, GPBP1L1, GPC1, GPC2, GPC3, GPC4, GPC5, GPC6, GPCPD1, GPD1, GPD1L, GPD2, GPER1, GPHN, GPHRA, GPHRB, GPI, GPKOW, GPLD1, GPM6A, GPM6B, GPN1, GPN2, GPN3,
GPR107, GPR108, GPR137, GPR137B, GPR137C, GPR146, GPR148, GPR153, GPR155, GPR157, GPR158, GPR160, GPR161, GPR162, GPR173, GPR176, GPR180, GPR19, GPR20, GPR21, GPR3, GPR35, GPR37, GPR39, GPR6,
GPR63, GPR68, GPR78, GPR85, GPRASP2, GPRASP3, GPRC5A, GPRC5C, GPRIN1, GPS1, GPS2, GPSM1, GPSM2, GPSM3, GPT, GPT2, GPX1, GPX3, GPX4, GRAMD1A, GRAMD1B, GRAMD1C, GRAMD2A, GRAMD2B, GRAMD4,
GRB10, GRB14, GRB2, GRB7, GREB1L, GREP1, GRHL1, GRHPR, GRID1, GRID2IP, GRIK3, GRIN1, GRIN2A, GRINA, GRIPAP1, GRK2, GRK3, GRK4, GRK5, GRK6, GRM2, GRM3, GRM4, GRM8, GRN,
GRPEL1, GRPEL2, GRSF1, GRTP1, GRWD1, GSAP, GSC, GSDMA, GSDME, GSE1, GSK3A, GSK3B, GSKIP, GSN, GSPT1, GSR, GSS, GSTA4, GSTCD, GSTK1, GSTM2, GSTM3, GSTO1, GSTO2, GSTP1,
GSTZ1, GSX1, GTF2A1, GTF2A2, GTF2B, GTF2E1, GTF2E2, GTF2F1, GTF2F2, GTF2H1, GTF2H2C, GTF2H3, GTF2H4, GTF2H5, GTF2I, GTF2IRD1, GTF2IRD2B, GTF3A, GTF3C1, GTF3C2, GTF3C3, GTF3C4, GTF3C5, GTF3C6, GTPBP1,
GTPBP10, GTPBP2, GTPBP3, GTPBP4, GTPBP6, GTPBP8, GTSE1, GTSF1, GUCD1, GUCY1A1, GUCY1A2, GUCY1B1, GUF1, GUK1, GULP1, GUSB, GVQW3, GXYLT1, GYG1, GYS1, GZF1, H1-2, H1-4, H2AC11, H2AC12,
H2AC20, H2AC21, H2AC25, H2AC4, H2AC6, H2AC7, H2AJ, H2AX, H2AZ1, H2AZ2, H2BC11, H2BC12, H2BC13, H2BC15, H2BC17, H2BC18, H2BC21, H2BC26, H2BC4, H2BC5, H3-3A, H3C1, H4C1, H6PD, HABP4,
HACD1, HACD2, HACD3, HACE1, HACL1, HACL2, HADH, HADHA, HADHB, HAGH, HAGHL, HAND1, HAND2, HAP1, HAPLN3, HAPSTR1, HARBI1, HARS1, HARS2, HAS2, HAS3, HASPIN, HAT1, HAUS1, HAUS2,
HAUS3, HAUS4, HAUS5, HAUS6, HAUS7, HAUS8, HAVCR2, HAX1, HBA1, HBEGF, HBP1, HBS1L, HCCS, HCFC1, HCFC1R1, HCFC2, HCN2, HCN3, HCRTR1, HCST, HDAC1, HDAC10, HDAC11, HDAC2, HDAC3,
HDAC4, HDAC5, HDAC6, HDAC7, HDAC8, HDAC9, HDDC2, HDDC3, HDGF, HDGFL2, HDGFL3, HDHD2, HDHD3, HDHD5, HDIP1, HDLBP, HEATR1, HEATR3, HEATR4, HEATR5A, HEATR5B, HEATR6, HEBP1, HEBP2, HECA,
HECTD1, HECTD2, HECTD3, HECTD4, HECW1, HECW2, HEG1, HELB, HELLS, HELQ, HELZ, HELZ2, HEMK1, HEMK2, HERC1, HERC3, HERC4, HERC5, HERPUD1, HERPUD2, HES1, HES2, HES4, HES6, HES7,
HESX1, HEXA, HEXD, HEXIM1, HEXIM2, HEY1, HEY2, HEYL, HGH1, HGS, HGSNAT, HHAT, HHEX, HHIP, HIBADH, HIBCH, HIC1, HID1, HIF1A, HIF1AN, HIF3A, HIGD1A, HIGD2A, HIGD2B, HIKESHI,
HILPDA, HINFP, HINT1, HINT2, HINT3, HIP1, HIP1R, HIPK1, HIPK2, HIPK3, HIRA, HIRIP3, HIVEP1, HIVEP2, HIVEP3, HJURP, HJV, HK1, HK2, HLA-A, HLA-C, HLA-DMA, HLA-DOA, HLA-DPA1, HLA-DPB1,
HLA-F, HLCS, HLF, HLTF, HLX, HM13, HMBOX1, HMBS, HMCES, HMCN1, HMCN2, HMG20A, HMG20B, HMGA1, HMGA2, HMGB1, HMGB2, HMGB3, HMGCL, HMGCLL1, HMGCR, HMGCS1, HMGN1, HMGN2, HMGN3,
HMGN4, HMGN5, HMGXB3, HMMR, HMOX1, HMOX2, HMSD, HMX1, HMX2, HMX3, HNRNPA0, HNRNPA1, HNRNPA2B1, HNRNPA3, HNRNPAB, HNRNPC, HNRNPD, HNRNPDL, HNRNPF, HNRNPH1, HNRNPH2, HNRNPH3, HNRNPK, HNRNPL, HNRNPLL,
HNRNPM, HNRNPR, HNRNPU, HNRNPUL1, HNRNPUL2, HNRNPUL2-BSCL2, HOGA1, HOMER1, HOMER2, HOMER3, HOMEZ, HOOK1, HOOK2, HOOK3, HOXA1, HOXA10, HOXA11, HOXA13, HOXA3, HOXA4, HOXA5, HOXA6, HOXA9, HOXB13, HOXB2,
HOXB3, HOXB5, HOXB6, HOXB7, HOXB9, HOXC10, HOXC13, HOXC4, HOXC5, HOXC6, HOXC9, HOXD1, HOXD10, HOXD11, HOXD13, HOXD3, HOXD8, HP1BP3, HPCA, HPCAL1, HPCAL4, HPF1, HPGD, HPN, HPRT1,
HPS1, HPS3, HPS4, HPS5, HPS6, HPSE, HR, HRAS, HRC, HRH1, HRH2, HRH4, HRK, HROB, HS1BP3, HS2ST1, HS3ST1, HS3ST3A1, HS3ST3B1, HS3ST5, HS3ST6, HS6ST1, HS6ST3, HSBP1, HSBP1L1,
HSCB, HSD11B1L, HSD11B2, HSD17B10, HSD17B11, HSD17B12, HSD17B14, HSD17B2, HSD17B4, HSD17B7, HSD17B8, HSD3B7, HSDL1, HSDL2, HSF1, HSF2, HSF2BP, HSP90AA1, HSP90AB1, HSP90B1, HSPA12A, HSPA13, HSPA14, HSPA1A, HSPA1B,
HSPA1L, HSPA2, HSPA4, HSPA5, HSPA8, HSPA9, HSPB1, HSPB6, HSPB8, HSPBAP1, HSPBP1, HSPD1, HSPE1, HSPE1-MOB4, HSPG2, HSPH1, HTATIP2, HTATSF1, HTD2, HTR3A, HTR6, HTRA1, HTRA2, HTRA3, HTT,
HUNK, HUS1, HUWE1, HVCN1, HYAL1, HYAL2, HYAL3, HYCC1, HYCC2, HYDIN, HYI, HYKK, HYLS1, HYOU1, HYPK, IAH1, IARS1, IARS2, IBA57, IBTK, ICA1, ICA1L, ICAM3, ICAM4, ICAM5,
ICE1, ICE2, ICMT, ID1, ID2, ID3, ID4, IDE, IDH1, IDH2, IDH3A, IDH3B, IDH3G, IDI1, IDNK, IDS, IDUA, IER2, IER3, IER3IP1, IER5, IER5L, IFFO1, IFFO2, IFI27,
IFI27L1, IFI27L2, IFI30, IFI35, IFI6, IFIH1, IFITM1, IFITM10, IFITM2, IFITM3, IFNAR1, IFNAR2, IFNGR1, IFNGR2, IFNLR1, IFRD1, IFRD2, IFT122, IFT140, IFT172, IFT20, IFT22, IFT25, IFT27, IFT38,
IFT43, IFT46, IFT52, IFT54, IFT56, IFT57, IFT70B, IFT74, IFT80, IFT81, IFT88, IFTAP, IGBP1, IGDCC3, IGDCC4, IGF1R, IGF2, IGF2BP1, IGF2BP2, IGF2BP3, IGF2R, IGFALS, IGFBP2, IGFBP5, IGFBP6,
IGFLR1, IGHMBP2, IGLV3-12, IGLV9-49, IGSF11, IGSF21, IGSF3, IGSF8, IGSF9, IGSF9B, IHH, IK, IKBIP, IKBKB, IKBKE, IKBKG, IKZF1, IKZF2, IKZF4, IKZF5, IL10RA, IL10RB, IL11, IL11RA, IL12A,
IL12B, IL12RB2, IL13RA1, IL15RA, IL17D, IL17RA, IL17RB, IL17RC, IL17RD, IL1R1, IL1RAP, IL20, IL23A, IL27RA, IL32, IL4I1, IL4R, IL5, IL5RA, IL6R, IL6ST, IL7, ILDR1, ILF2, ILF3,
ILK, ILKAP, ILRUN, IMMP1L, IMMP2L, IMMT, IMP3, IMP4, IMPA1, IMPA2, IMPACT, IMPDH1, IMPDH2, INA, INAFM1, INAFM2, INAVA, INCA1, INCENP, INF2, ING1, ING2, ING3, ING4, ING5,
INHA, INHBA, INHBB, INHBE, INIP, INKA1, INKA2, INO80, INO80B, INO80B-WBP1, INO80C, INO80D, INO80E, INPP1, INPP4A, INPP5A, INPP5B, INPP5E, INPP5F, INPP5J, INPP5K, INPPL1, INSIG1, INSIG2, INSM1,
INSM2, INSR, INSYN1, INSYN2A, INTS1, INTS10, INTS11, INTS12, INTS13, INTS14, INTS15, INTS2, INTS3, INTS4, INTS5, INTS6, INTS6L, INTS7, INTS8, INTS9, INTU, INVS, IP6K1, IP6K2, IP6K3,
IPMK, IPO11, IPO13, IPO4, IPO5, IPO7, IPO8, IPO9, IPPK, IQANK1, IQCB1, IQCC, IQCE, IQCH, IQCK, IQCN, IQGAP1, IQGAP2, IQGAP3, IQSEC1, IQSEC2, IQUB, IRAK1, IRAK1BP1, IRAK4,
IREB2, IRF1, IRF2, IRF2BP1, IRF2BP2, IRF2BPL, IRF3, IRF4, IRF5, IRF6, IRF7, IRF8, IRF9, IRGQ, IRS1, IRS2, IRS4, IRX3, IRX4, IRX5, IRX6, ISCA1, ISCA2, ISCU, ISG15,
ISG20, ISG20L2, ISL1, ISL2, ISLR2, ISM2, ISOC1, ISOC2, IST1, ISY1, ISYNA1, ITCH, ITFG1, ITFG2, ITGA1, ITGA2, ITGA2B, ITGA3, ITGA4, ITGA5, ITGA6, ITGA7, ITGA8, ITGAE, ITGAV,
ITGB1, ITGB1BP1, ITGB2, ITGB3, ITGB3BP, ITGB4, ITGB5, ITGB8, ITIH4, ITIH5, ITK, ITM2B, ITM2C, ITPA, ITPK1, ITPKA, ITPKC, ITPR1, ITPR2, ITPR3, ITPRID2, ITPRIP, ITPRIPL2, ITSN1, ITSN2,
IVD, IVNS1ABP, IWS1, IZUMO1, IZUMO4, JADE1, JADE2, JADE3, JAG1, JAG2, JAGN1, JAK1, JAK2, JAK3, JAKMIP1, JAKMIP2, JAM3, JARID2, JAZF1, JCAD, JDP2, JHY, JKAMP, JMJD1C, JMJD4,
JMJD6, JMJD7, JMJD8, JOSD1, JOSD2, JPH1, JPH2, JPH3, JPH4, JPT1, JPT2, JRK, JRKL, JSRP1, JTB, JUN, JUNB, JUND, JUP, KALRN, KANK1, KANK2, KANK3, KANK4, KANSL1,
KANSL1L, KANSL2, KANSL3, KANTR, KARS1, KAT2B, KAT5, KAT6A, KAT6B, KAT7, KAT8, KATNA1, KATNAL1, KATNAL2, KATNB1, KATNBL1, KATNIP, KAZALD1, KAZN, KBTBD11, KBTBD2, KBTBD3, KBTBD4, KBTBD6, KBTBD7,
KBTBD8, KCMF1, KCNA1, KCNA3, KCNA6, KCNAB2, KCNAB3, KCNB1, KCNB2, KCNC1, KCNC3, KCNC4, KCND1, KCND3, KCNG1, KCNG3, KCNH1, KCNH2, KCNH3, KCNH4, KCNH6, KCNH8, KCNIP1, KCNIP2, KCNIP3,
KCNJ10, KCNJ11, KCNJ12, KCNJ14, KCNJ2, KCNJ4, KCNJ5, KCNJ5-AS1, KCNJ6, KCNJ8, KCNK1, KCNK10, KCNK12, KCNK13, KCNK15, KCNK17, KCNK4, KCNK5, KCNK6, KCNK9, KCNMB4, KCNN1, KCNN2, KCNN3, KCNQ1,
KCNQ2, KCNQ3, KCNQ4, KCNS2, KCNS3, KCNT2, KCNV1, KCP, KCTD1, KCTD10, KCTD11, KCTD12, KCTD13, KCTD15, KCTD16, KCTD17, KCTD18, KCTD19, KCTD2, KCTD20, KCTD21, KCTD3, KCTD5, KCTD6, KCTD7,
KCTD8, KCTD9, KDELR1, KDELR2, KDELR3, KDM1A, KDM1B, KDM2A, KDM2B, KDM3A, KDM3B, KDM4A, KDM4B, KDM4C, KDM4D, KDM5A, KDM5B, KDM5C, KDM6A, KDM6B, KDM7A, KDM8, KDR, KDSR, KEAP1,
KGD4, KHDC1, KHDC4, KHDRBS1, KHDRBS2, KHDRBS3, KHK, KHNYN, KHSRP, KIAA0040, KIAA0232, KIAA0319, KIAA0319L, KIAA0408, KIAA0513, KIAA0586, KIAA0753, KIAA0825, KIAA0930, KIAA1143, KIAA1191, KIAA1328, KIAA1549, KIAA1586, KIAA1671,
KIAA1958, KIAA2013, KICS2, KIDINS220, KIF11, KIF12, KIF13A, KIF13B, KIF14, KIF15, KIF16B, KIF17, KIF18A, KIF18B, KIF1A, KIF1B, KIF1C, KIF20A, KIF20B, KIF21A, KIF21B, KIF22, KIF23, KIF26A, KIF26B,
KIF27, KIF2A, KIF2C, KIF3A, KIF3B, KIF3C, KIF4A, KIF5A, KIF5B, KIF5C, KIF6, KIF7, KIF9, KIFAP3, KIFBP, KIFC1, KIFC2, KIFC3, KIN, KIRREL1, KIRREL2, KISS1R, KIT, KITLG, KIZ,
KLC1, KLC2, KLC3, KLC4, KLF10, KLF11, KLF13, KLF14, KLF15, KLF16, KLF2, KLF3, KLF4, KLF5, KLF6, KLF7, KLHDC1, KLHDC10, KLHDC2, KLHDC3, KLHDC4, KLHDC8A, KLHDC8B, KLHDC9, KLHL11,
KLHL12, KLHL14, KLHL17, KLHL18, KLHL2, KLHL20, KLHL21, KLHL22, KLHL23, KLHL24, KLHL25, KLHL26, KLHL27, KLHL28, KLHL29, KLHL32, KLHL36, KLHL42, KLHL5, KLHL6, KLHL7, KLHL8, KLHL9, KLK1, KLK10,
KLK13, KLK4, KLK8, KLLN, KLRG1, KLRG2, KMT2A, KMT2B, KMT2C, KMT2D, KMT2E, KMT5A, KMT5B, KMT5C, KNDC1, KNL1, KNOP1, KNSTRN, KNTC1, KPNA2, KPNA3, KPNA4, KPNA5, KPNB1, KPTN,
KRABD2, KRABD3, KRABD4, KRABD5, KRAS, KRCC1, KREMEN1, KREMEN2, KRI1, KRIT1, KRR1, KRT10, KRT10-AS1, KRT15, KRT17, KRT18, KRT19, KRT8, KRTAP19-3, KRTCAP2, KSR1, KSR2, KTI12, KTN1, KXD1,
KYAT1, KYAT3, L1CAM, L2HGDH, L3HYPDH, L3MBTL1, L3MBTL2, LACC1, LACRT, LACTB, LACTB2, LAGE3, LAMA3, LAMA4, LAMB1, LAMB2, LAMB3, LAMC1, LAMC3, LAMP1, LAMP2, LAMP3, LAMTOR1, LAMTOR2, LAMTOR3,
LAMTOR4, LAMTOR5, LANCL1, LANCL2, LANCL3, LAP3, LAPTM4A, LAPTM5, LARGE1, LARGE2, LARP1, LARP1B, LARP4, LARP4B, LARP6, LARP7, LARS1, LARS2, LAS1L, LASP1, LATS1, LAYN, LBH, LBHD1, LBR,
LBX1, LBX2, LCA5, LCA5L, LCK, LCLAT1, LCMT1, LCMT2, LCN12, LCN15, LCN2, LCOR, LCORL, LCP1, LDAF1, LDAH, LDB1, LDHA, LDHB, LDHC, LDHD, LDLR, LDLRAD1, LDLRAD3, LDLRAD4,
LDLRAP1, LEF1, LEKR1, LEMD1, LEMD2, LEMD3, LENEP, LENG1, LENG8, LEO1, LEPR, LEPROT, LEPROTL1, LETM1, LETM2, LETMD1, LFNG, LGALS1, LGALS3, LGALS3BP, LGALS4, LGALSL, LGI1, LGI2, LGI3,
LGI4, LGMN, LGR4, LGR6, LHB, LHFPL2, LHFPL3, LHFPL5, LHFPL6, LHPP, LHX1, LHX2, LHX4, LHX6, LHX9, LIAS, LIAT1, LIG1, LIG3, LIG4, LIMA1, LIMCH1, LIMD1, LIMD2, LIME1,
LIMK1, LIMK2, LIMS1, LIMS2, LIN28B, LIN37, LIN52, LIN54, LIN7B, LIN7C, LIN9, LINC02693, LINC03040, LINGO1, LINS1, LIPA, LIPG, LIPH, LIPT1, LIPT2, LITAF, LIX1L, LKAAEAR1, LLGL1, LLGL2,
LLPH, LMAN1, LMAN1L, LMAN2, LMAN2L, LMBR1, LMBR1L, LMBRD1, LMBRD2, LMCD1, LMF1, LMF2, LMLN, LMNA, LMNB1, LMNB2, LMNTD1, LMNTD2, LMO4, LMO7, LMOD1, LMTK2, LMTK3, LMX1B, LNP1,
LNPEP, LNPK, LNX1, LNX2, LOC102724159, LOC102724594, LOC112694756, LOC400499, LOC441493, LOC645967, LOC730098, LONP1, LONP2, LONRF1, LONRF3, LOX, LOXL1, LOXL2, LOXL3, LPAR1, LPAR2, LPAR3, LPAR5, LPCAT1, LPCAT2,
LPCAT3, LPCAT4, LPGAT1, LPIN1, LPIN2, LPIN3, LPL, LPP, LPXN, LRAT, LRATD1, LRATD2, LRBA, LRCH1, LRCH2, LRCH3, LRCH4, LRFN1, LRFN2, LRFN3, LRFN4, LRIF1, LRIG1, LRIG2, LRIG3,
LRP1, LRP10, LRP11, LRP12, LRP2, LRP2BP, LRP3, LRP4, LRP5L, LRP6, LRP8, LRPAP1, LRPPRC, LRR1, LRRC1, LRRC10B, LRRC14, LRRC17, LRRC2, LRRC20, LRRC23, LRRC24, LRRC27, LRRC28, LRRC3,
LRRC34, LRRC36, LRRC37A3, LRRC37B, LRRC4, LRRC40, LRRC41, LRRC42, LRRC45, LRRC46, LRRC47, LRRC49, LRRC4B, LRRC56, LRRC57, LRRC58, LRRC59, LRRC61, LRRC63, LRRC71, LRRC74B, LRRC75A, LRRC75B, LRRC8A, LRRC8B,
LRRC8C, LRRC8D, LRRC8E, LRRC9, LRRCC1, LRRFIP1, LRRFIP2, LRRIQ1, LRRIQ3, LRRK2, LRRN1, LRRN3, LRRN4, LRSAM1, LRTOMT, LRWD1, LSG1, LSM1, LSM10, LSM11, LSM12, LSM14B, LSM2, LSM3, LSM4,
LSM5, LSM6, LSM7, LSM8, LSR, LSS, LTA4H, LTAP1, LTBP2, LTBP3, LTBP4, LTBR, LTC4S, LTK, LTN1, LTO1, LTV1, LUC7L, LUC7L2, LUC7L3, LURAP1, LUZP1, LXN, LY6E, LY6K,
LYAR, LYN, LYNX1, LYPD1, LYPD3, LYPD4, LYPD5, LYPD6, LYPD6B, LYPLA1, LYPLA2, LYPLAL1, LYRM1, LYRM2, LYRM4, LYRM7, LYRM9, LYSET, LYSMD1, LYSMD2, LYSMD3, LYSMD4, LYST, LZIC, LZTFL1,
LZTS1, LZTS2, LZTS3, M6PR, MACF1, MACIR, MACO1, MACROD1, MACROD2, MACROH2A1, MACROH2A2, MAD1L1, MAD2L1, MAD2L1BP, MAD2L2, MADCAM1, MADD, MAEA, MAF, MAF1, MAFA, MAFB, MAFF, MAFG, MAFK,
MAGED1, MAGED2, MAGEF1, MAGEH1, MAGI1, MAGI2, MAGI3, MAGIX, MAGOH, MAGOHB, MAGT1, MAIP1, MAK, MAK16, MALSU1, MALT1, MAMDC4, MAML1, MAML2, MAML3, MAMSTR, MAN1A1, MAN1A2, MAN1B1, MAN1C1,
MAN2A1, MAN2A2, MAN2B1, MAN2B2, MAN2C1, MANBA, MANBAL, MANEA, MANEAL, MANF, MANSC1, MAOA, MAOB, MAP1A, MAP1B, MAP1LC3B, MAP1S, MAP2, MAP2K1, MAP2K2, MAP2K3, MAP2K4, MAP2K5, MAP2K7, MAP3K1,
MAP3K10, MAP3K11, MAP3K12, MAP3K13, MAP3K14, MAP3K2, MAP3K20, MAP3K21, MAP3K3, MAP3K4, MAP3K5, MAP3K6, MAP3K7, MAP3K8, MAP3K9, MAP4, MAP4K1, MAP4K2, MAP4K3, MAP4K4, MAP4K5, MAP6D1, MAP7D1, MAP7D3, MAP9,
MAPDA, MAPK1, MAPK10, MAPK11, MAPK12, MAPK13, MAPK14, MAPK15, MAPK1IP1L, MAPK3, MAPK4, MAPK6, MAPK7, MAPK8, MAPK8IP1, MAPK8IP2, MAPK8IP3, MAPK9, MAPKAP1, MAPKAPK2, MAPKAPK3, MAPKAPK5, MAPKBP1, MAPRE1, MAPRE2,
MAPRE3, MAPT, MARCHF10, MARCHF2, MARCHF3, MARCHF4, MARCHF5, MARCHF6, MARCHF7, MARCHF8, MARCHF9, MARCKS, MARCKSL1, MARF1, MARK1, MARK2, MARK3, MARK4, MARS1, MARS2, MARVELD1, MARVELD2, MASP2, MAST1, MAST2,
MAST3, MAST4, MASTL, MAT2A, MAT2B, MATCAP1, MATCAP2, MATN2, MATN3, MATR3, MAU2, MAVS, MAX, MAZ, MB21D2, MBD1, MBD2, MBD3, MBD3L1, MBD4, MBD5, MBD6, MBIP, MBLAC1, MBLAC2,
MBNL1, MBNL2, MBNL3, MBOAT1, MBOAT2, MBOAT7, MBP, MBTD1, MBTPS1, MBTPS2, MC1R, MCAM, MCAT, MCC, MCCC1, MCCC2, MCEE, MCEMP1, MCF2L, MCF2L2, MCFD2, MCIDAS, MCL1, MCM10, MCM2,
MCM3, MCM3AP, MCM4, MCM5, MCM6, MCM7, MCM8, MCM9, MCMBP, MCOLN1, MCOLN2, MCOLN3, MCPH1, MCRIP1, MCRIP2, MCRS1, MCTP1, MCTP2, MCTS1, MCU, MCUB, MCUR1, MDC1, MDFIC, MDGA1,
MDH1, MDH1B, MDH2, MDK, MDM2, MDM4, MDN1, MDP1, MDS2, ME1, ME2, MEA1, MEAF6, MEAK7, MECOM, MECP2, MECR, MED1, MED10, MED11, MED12, MED12L, MED13, MED13L, MED14,
MED15, MED16, MED17, MED18, MED19, MED20, MED21, MED22, MED23, MED24, MED25, MED26, MED27, MED28, MED29, MED30, MED31, MED4, MED6, MED7, MED8, MED9, MEF2A, MEF2B, MEF2C,
MEF2D, MEGF10, MEGF11, MEGF6, MEGF8, MEGF9, MEI1, MEIG1, MEIOC, MEIS1, MEIS2, MEIS3, MELK, MELTF, MEMO1, MEN1, MEOX1, MEPCE, MERTK, MESD, MEST, MET, METAP1, METAP2, METRN,
METRNL, METTL1, METTL13, METTL14, METTL15, METTL16, METTL17, METTL18, METTL21A, METTL22, METTL23, METTL25, METTL25B, METTL26, METTL27, METTL2A, METTL2B, METTL3, METTL4, METTL5, METTL6, METTL8, METTL9, MEX3A, MEX3B,
MEX3C, MEX3D, MFAP1, MFAP3, MFAP3L, MFAP4, MFF, MFGE8, MFHAS1, MFN1, MFN2, MFNG, MFSD1, MFSD11, MFSD12, MFSD2A, MFSD8, MGA, MGARP, MGAT1, MGAT2, MGAT3, MGAT4A, MGAT4B, MGAT5,
MGLL, MGME1, MGMT, MGRN1, MGST1, MGST2, MGST3, MIA, MIA-RAB4B, MIA3, MIB1, MIB2, MICAL1, MICAL2, MICAL3, MICALL1, MICALL2, MICB, MICOS10, MICOS10-NBL1, MICOS13, MICU1, MICU2, MICU3, MID1,
MID1IP1, MID2, MIDEAS, MIDN, MIEF1, MIEF2, MIEN1, MIER1, MIER2, MIER3, MIF, MIF4GD, MIGA1, MIGA2, MIIP, MIMS1, MIMS2, MINDY1, MINDY2, MINDY3, MINDY4, MINK1, MINPP1, MIOS, MIP,
MIPEP, MIPOL1, MIR1915HG, MIR9-1HG, MIS12, MIS18A, MIS18BP1, MISFA, MISP3, MITD1, MITF, MIX23, MKI67, MKKS, MKLN1, MKNK1, MKNK2, MKRN1, MKRN2, MKRN3, MLEC, MLF1, MLF2, MLH1, MLLT1,
MLLT10, MLLT11, MLLT3, MLLT6, MLST8, MLX, MLXIP, MLXIPL, MLYCD, MMAA, MMAB, MMACHC, MMADHC, MMD, MME, MMGT1, MMP11, MMP15, MMP16, MMP17, MMP2, MMP24, MMP24OS, MMP25, MMP28,
MMP9, MMRN2, MMS19, MMS22L, MMUT, MN1, MNAT1, MND1, MNMIP1, MNS1, MNT, MNX1, MOAP1, MOB1A, MOB1B, MOB3A, MOB3C, MOB4, MOCOS, MOCS1, MOCS2, MOCS3, MOGS, MOK, MON1A,
MON1B, MON2, MORC2, MORC3, MORC4, MORF4L1, MORF4L2, MORN1, MORN2, MORN3, MORN4, MORN5, MOSMO, MOSPD1, MOSPD2, MOSPD3, MOV10, MOXD1, MPC1, MPC2, MPDU1, MPDZ, MPG, MPHOSPH10, MPHOSPH6,
MPHOSPH8, MPHOSPH9, MPI, MPLKIP, MPND, MPP1, MPP2, MPP3, MPPE1, MPRIP, MPST, MPV17, MPV17L2, MPZL1, MPZL2, MPZL3, MRAP2, MRAS, MRC2, MRE11, MREG, MRGBP, MRI1, MRM1, MRM2,
MRM3, MRNIP, MROH1, MROH2B, MROH6, MROH8, MRPL1, MRPL10, MRPL11, MRPL12, MRPL13, MRPL14, MRPL15, MRPL16, MRPL17, MRPL18, MRPL2, MRPL20, MRPL21, MRPL22, MRPL24, MRPL27, MRPL28, MRPL3, MRPL30,
MRPL32, MRPL33, MRPL34, MRPL37, MRPL38, MRPL39, MRPL4, MRPL40, MRPL41, MRPL42, MRPL43, MRPL44, MRPL45, MRPL46, MRPL47, MRPL48, MRPL49, MRPL50, MRPL51, MRPL52, MRPL53, MRPL54, MRPL55, MRPL57, MRPL58,
MRPL9, MRPS10, MRPS11, MRPS12, MRPS14, MRPS15, MRPS16, MRPS17, MRPS18A, MRPS18B, MRPS18C, MRPS2, MRPS21, MRPS22, MRPS23, MRPS24, MRPS26, MRPS27, MRPS28, MRPS30, MRPS31, MRPS33, MRPS34, MRPS35, MRPS5,
MRPS6, MRPS7, MRPS9, MRRF, MRS2, MRTFA, MRTFB, MRTO4, MSANTD2, MSANTD3, MSANTD4, MSC, MSH2, MSH3, MSH5, MSH6, MSI1, MSI2, MSL1, MSL2, MSL3, MSLN, MSLNL, MSMO1, MSMP,
MSN, MSRA, MSRB1, MSRB2, MSRB3, MST1, MST1R, MSTO1, MSX1, MSX2, MT1F, MT1X, MT2A, MTA1, MTA2, MTA3, MTAP, MTARC1, MTARC2, MTBP, MTCH1, MTCH2, MTCL1, MTCL2, MTCL3,
MTCP1, MTDH, MTERF1, MTERF2, MTERF3, MTERF4, MTF1, MTF2, MTFMT, MTFP1, MTFR1, MTFR1L, MTFR2, MTG1, MTG2, MTHFD1, MTHFD1L, MTHFD2, MTHFD2L, MTHFR, MTHFS, MTHFSD, MTIF2, MTIF3, MTM1
